MP:0002053 decreased incidence of induced tumors
Mus musculus, Enrichr library MGI Mammalian Phenotype 2017

Set type: genes associated with a phenotype

Genes (9):
- Il6 (interleukin 6)
- Lrig2 (leucine-rich repeats and immunoglobulin-like domains 2)
- Cebpb (CCAAT/enhancer binding protein beta)
- Ccng1 (cyclin G1)
- a (nonagouti)
- Krt10 (keratin 10)
- Cyp2c23 (cytochrome P450, family 2, subfamily c, polypeptide 23)
- Eif2s2 (eukaryotic translation initiation factor 2 subunit 2 beta)
- Pgr (progesterone receptor)
